Organism: Drosophila melanogaster
Source: Alliance of Genome Resources disease annotations
Evidence codes: IEA electronic annotation

Associated genes (4):
- Vha100-1 (Vacuolar H[+] ATPase 100kD subunit 1): implicated via orthology, IEA based on ATP6V0A2 (Hsa)
- Vha100-2 (Vacuolar H[+] ATPase 100kD subunit 2): implicated via orthology, IEA based on ATP6V0A2 (Hsa)
- Vha100-4 (Vacuolar H[+] ATPase 100kD subunit 4): implicated via orthology, IEA based on ATP6V0A2 (Hsa)
- Vha100-5 (Vacuolar H[+] ATPase 100kD subunit 5): implicated via orthology, IEA based on ATP6V0A2 (Hsa)

Disease: wrinkly skin syndrome
A syndrome characterized by sagging or wrinkly skin, reduced skin elasticity, delayed closure of the fontanel, typically mild developmental delay, and variable other skeletal, neurological and facial features that has material basis in homozygous or compound heterozygous mutation in the ATP6V0A2 gene on chromosome 12q24.31.
Identifier: DOID:0112171
Synonyms: WSS
Parent terms: is a autosomal recessive disease; is a syndrome; is a cutis laxa
